Organism: Homo sapiens
Source: Rat Genome Database disease ontology annotations
Evidence codes: EXP inferred from experiment; IAGP association of genotype and phenotype; ISS sequence or structural similarity

Genes annotated directly (2):
- MYO7A (myosin VIIA): IAGP from ClinVar PMID:16449806
- TMC1 (transmembrane channel like 1): EXP from CTD; IAGP from ClinVar; IAGP from OMIM; 7 more

Disease: autosomal recessive nonsyndromic deafness 7
An autosomal recessive nonsyndromic deafness that is characterized by prelingual onset with severe to profound, stable hearing loss and has material basis in mutation in the TMC1 gene on chromosome 9q21.
Identifier: DOID:0110520
Synonyms: autosomal recessive deafness 11; autosomal recessive deafness 7; AUTOSOMAL RECESSIVE NONSYNDROMIC HEARING LOSS 7; DFNB11; DFNB7
Parent terms: is a autosomal recessive nonsyndromic deafness
